# Spinocerebellar Ataxia Type 5

Organism: Homo sapiens
Source: DisGeNET, all sources
Class: Disease or Syndrome

Score 0.3 or more (34):
- SPTBN2 (spectrin beta, non-erythrocytic 2)
- CACNA1A (calcium voltage-gated channel subunit alpha1 A)
- FOXC1 (forkhead box C1)
- GFI1 (growth factor independent 1 transcriptional repressor)
- GRID2 (glutamate ionotropic receptor delta type subunit 2)
- GRM1 (glutamate metabotropic receptor 1)
- MME (membrane metalloendopeptidase)
- PPP2R2B (protein phosphatase 2 regulatory subunit Bbeta)
- PRKCG (protein kinase C gamma)
- ATXN1 (ataxin 1)
- ATXN2 (ataxin 2)
- ATXN7 (ataxin 7)
- TRPC3 (transient receptor potential cation channel subfamily C member 3)
- CACNA1G (calcium voltage-gated channel subunit alpha1 G)
- RUBCN (rubicon autophagy regulator)
- STUB1 (STIP1 homology and U-box containing protein 1)
- NOP56 (NOP56 ribonucleoprotein)
- AFG3L2 (AFG3 like matrix AAA peptidase subunit 2)
- CIC (capicua transcriptional repressor)
- TDP2 (tyrosyl-DNA phosphodiesterase 2)
- WWOX (WW domain containing oxidoreductase)
- ANO10 (anoctamin 10)
- CWF19L1 (CWF19 like cell cycle control factor 1)
- SNX14 (sorting nexin 14)
- SCYL1 (SCY1 like pseudokinase 1)
- ELOVL5 (ELOVL fatty acid elongase 5)
- UBA5 (ubiquitin like modifier activating enzyme 5)
- RBM17 (RNA binding motif protein 17)
- TTBK2 (tau tubulin kinase 2)
- VWA3B (von Willebrand factor A domain containing 3B)
- SYT14 (synaptotagmin 14)
- ATXN1L (ataxin 1 like)
- TGM6 (transglutaminase 6)
- CCDC88C (coiled-coil and HOOK domain protein 88C)

Score below 0.1, mostly text-mined (14):
- SLC1A6 (solute carrier family 1 member 6)
- ACTB (actin beta)
- ANK1 (ankyrin 1)
- ANK2 (ankyrin 2)
- BBS1 (Bardet-Biedl syndrome 1)
- IDDM4 (insulin dependent diabetes mellitus 4)
- PITX2 (paired like homeodomain 2)
- SPTBN1 (spectrin beta, non-erythrocytic 1)
- NR2F2 (nuclear receptor subfamily 2 group F member 2)
- ANGPTL1 (angiopoietin like 1)
- ACTR1A (actin related protein 1A)
- ARFRP1 (ARF related protein 1)
- APOBEC2 (apolipoprotein B mRNA editing enzyme catalytic subunit 2)
- SDHAF2 (succinate dehydrogenase complex assembly factor 2)

UMLS: C0752123
